Factor: SSRP1 (structure specific recognition protein 1)
Organism: Homo sapiens
Source: GTRD 20.06 (part 8 of 8)
Method: at least one ChIP-seq meta-cluster of the factor in the promoter, -1000 to +100 bp from the transcription start site

Bound genes, continued:
SLC52A2, SLC5A3, SLC5A6, SLC60A1, SLC60A2, SLC60A2-DT, SLC61A1, SLC66A1, SLC66A1LP, SLC66A2, SLC66A2P1, SLC66A3, SLC67A1, SLC67A2, SLC6A12, SLC6A12-AS1, SLC6A13, SLC6A15, SLC6A20, SLC6A3, SLC6A4, SLC6A6, SLC6A8, SLC6A9, SLC71A3P,
SLC75A1, SLC7A1, SLC7A11-AS1, SLC7A2, SLC7A5, SLC7A5P1, SLC7A6, SLC7A7, SLC7A8, SLC8A1, SLC8A2, SLC8B1, SLC9A1, SLC9A3, SLC9A5, SLC9A6, SLC9A8, SLC9A9, SLC9A9-AS1, SLC9B1P3, SLC9B2, SLC9C1, SLC9D1, SLCO1B3, SLCO1B3-SLCO1B7,
SLCO2A1, SLCO3A1, SLCO4A1, SLCO4A1-AS1, SLF1, SLF2, SLFN11, SLFN12, SLFN14, SLFN5, SLFNL1, SLIRP, SLIRP-OT1, SLK, SLMAP, SLTM, SLU7, SLX4, SLX4IP, SLX9, SMAD1, SMAD1-AS2, SMAD2, SMAD3, SMAD3-AS1,
SMAD4, SMAD5, SMAD6, SMAD7, SMAD9, SMAGP, SMAP1, SMAP2, SMARCA2, SMARCA4, SMARCAD1, SMARCAL1, SMARCC1, SMARCC2, SMARCD1, SMARCD2, SMARCD3, SMARCE1, SMARCE1P1, SMBD1P, SMC1A, SMC2, SMC3, SMC4, SMC5,
SMC6, SMCHD1, SMCO2, SMCO4, SMCR8, SMDT1, SMG1, SMG1P1, SMG1P3, SMG1P5, SMG1P7, SMG6, SMG7, SMG7-AS1, SMG8, SMG9, SMIM10L1, SMIM12, SMIM13, SMIM14, SMIM14-DT, SMIM15, SMIM18, SMIM19, SMIM2-AS1,
SMIM20, SMIM24, SMIM26, SMIM28, SMIM36, SMIM43, SMIM47, SMIM5, SMIM7, SMIM9, SMLR1, SMN2, SMNDC1, SMOX, SMPD2, SMPD4, SMPD4BP, SMPD4P1, SMS, SMTN, SMUG1, SMURF1, SMYD2, SMYD3, SMYD4,
SMYD5, SNAI3-AS1, SNAP23, SNAP25, SNAP25-AS1, SNAP29, SNAP47, SNAPC1, SNAPC2, SNAPC3, SNAPC4, SNAPC5, SNCAIP, SNCAIP-AS3, SND1, SNF8, SNHG1, SNHG10, SNHG11, SNHG12, SNHG15, SNHG17, SNHG20, SNHG21, SNHG25,
SNHG26, SNHG28, SNHG29, SNHG3, SNHG31, SNHG32, SNHG33, SNHG35, SNHG4, SNHG5, SNHG7, SNHG8, SNIP1, SNORA1, SNORA10, SNORA11F, SNORA13, SNORA14A, SNORA14B, SNORA15, SNORA15B-1, SNORA15B-2, SNORA16A, SNORA17A, SNORA17B,
SNORA18, SNORA21, SNORA21B, SNORA22, SNORA22B, SNORA22C, SNORA24, SNORA24B, SNORA26, SNORA27, SNORA28, SNORA2A, SNORA31, SNORA31B, SNORA32, SNORA33, SNORA36C, SNORA38, SNORA38B, SNORA3A, SNORA3B, SNORA4, SNORA40, SNORA40B, SNORA41,
SNORA41B, SNORA44, SNORA46, SNORA47, SNORA48, SNORA50A, SNORA50C, SNORA51, SNORA52, SNORA53, SNORA55, SNORA57, SNORA58B, SNORA5A, SNORA61, SNORA62, SNORA63, SNORA63B, SNORA63D, SNORA63E, SNORA64, SNORA65, SNORA66, SNORA67, SNORA68,
SNORA69, SNORA70, SNORA70B, SNORA70G, SNORA71D, SNORA71E, SNORA72, SNORA73A, SNORA73B, SNORA74, SNORA74A, SNORA74C-1, SNORA74C-2, SNORA74D, SNORA77, SNORA78, SNORA79B, SNORA7A, SNORA7B, SNORA8, SNORA80A, SNORA80B, SNORA80D, SNORA80E, SNORA81,
SNORA84, SNORA9, SNORD10, SNORD100, SNORD101, SNORD102, SNORD104, SNORD105, SNORD107, SNORD108, SNORD109B, SNORD11, SNORD110, SNORD113-3, SNORD114-25, SNORD114-3, SNORD114-31, SNORD114-9, SNORD116-28, SNORD12, SNORD121A, SNORD12B, SNORD12C, SNORD13P3, SNORD14,
SNORD14B, SNORD14C, SNORD14D, SNORD14E, SNORD15A, SNORD15B, SNORD16, SNORD17, SNORD18A, SNORD18B, SNORD19, SNORD19B, SNORD19C, SNORD1A, SNORD1B, SNORD2, SNORD21, SNORD22, SNORD25, SNORD26, SNORD27, SNORD28, SNORD30, SNORD32A, SNORD33,
SNORD34, SNORD35A, SNORD35B, SNORD36A, SNORD36B, SNORD36C, SNORD37, SNORD38A, SNORD38B, SNORD42A, SNORD42B, SNORD43, SNORD45A, SNORD45B, SNORD45C, SNORD46, SNORD48, SNORD49A, SNORD4A, SNORD4B, SNORD5, SNORD50B, SNORD51, SNORD52, SNORD53B,
SNORD54, SNORD56, SNORD57, SNORD58A, SNORD58B, SNORD59A, SNORD6, SNORD60, SNORD61, SNORD63, SNORD63B, SNORD65, SNORD65C, SNORD66, SNORD69, SNORD70, SNORD70B, SNORD73A, SNORD73B, SNORD8, SNORD82, SNORD83A, SNORD83B, SNORD84, SNORD86,
SNORD88B, SNORD88C, SNORD89, SNORD9, SNORD92, SNORD93, SNORD95, SNORD96A, SNORD97, SNORD99, snoZ196, SNRK, SNRNP200, SNRNP25, SNRNP27, SNRNP35, SNRNP40, SNRNP70, SNRPA, SNRPA1, SNRPA1-DT, SNRPB, SNRPB2, SNRPCP8, SNRPD2,
SNRPD3, SNRPE, SNRPF, SNRPF-DT, SNRPG, SNRPGP12, SNRPGP18, SNTA1, SNTB1, SNTB2, SNTG1, SNTG2, SNU13, SNUPN, SNW1, SNX1, SNX10, SNX10-AS1, SNX11, SNX13, SNX14, SNX15, SNX16, SNX17, SNX18,
SNX19, SNX2, SNX21, SNX22, SNX24, SNX25, SNX25P1, SNX27, SNX29, SNX29P2, SNX30, SNX30-DT, SNX31, SNX33, SNX4, SNX5, SNX6, SNX7, SNX8, SNX9, SOAT1, SOBP, SOCS1, SOCS2, SOCS2-AS1,
SOCS3, SOCS3-DT, SOCS4, SOCS5, SOCS6, SOCS7, SOD1, SOD2, SOD3, SON, SORBS1, SORBS2, SORBS3, SORCS1, SORCS3, SORD, SORT1, SOS1, SOS2, SOSTDC1, SOX12, SOX13, SOX15, SOX18, SOX2-OT,
SOX30, SOX5, SOX6, SOX9-AS1, SP1, SP100, SP110, SP140, SP140L, SP2, SP3, SP4, SP7, SPAAR, SPACA6, SPACA7, SPACA9, SPAG1, SPAG17, SPAG4, SPAG5, SPAG7, SPAG8, SPAG9, SPAM1,
SPARC, SPART, SPART-AS1, SPAST, SPATA1, SPATA12, SPATA13, SPATA16, SPATA17, SPATA2, SPATA20, SPATA24, SPATA2L, SPATA31F1, SPATA31G1, SPATA31J1, SPATA32, SPATA33, SPATA4, SPATA45, SPATA6L, SPATA7, SPATA9, SPATC1L, SPATS2,
SPATS2L, SPC25, SPCS1, SPCS2, SPCS2P1, SPDL1, SPDYA, SPDYE2B, SPDYE5, SPECC1, SPECC1-DT, SPECC1L, SPECC1L-ADORA2A, SPEF1, SPEF2, SPEG, SPEN, SPEN-AS1, SPESP1, SPG11, SPG21, SPHK1, SPHK2, SPIB, SPICE1,
SPIDR, SPIN1, SPIN2B, SPINK1, SPINK13, SPINK2, SPINK8, SPINK9, SPINT3, SPIRE1, SPIRE2, SPMIP2, SPMIP3, SPMIP6, SPMIP7, SPMIP8, SPN, SPNS1, SPNS2, SPO11, SPOCD1, SPOCK1, SPOCK2, SPON2, SPOP,
SPOPL, SPP2, SPPL2A, SPPL2B, SPPL3, SPRED1, SPRED2, SPRED3, SPRING1, SPRTN, SPRY2, SPRY4, SPRYD3, SPRYD4, SPRYD7, SPTAN1, SPTB, SPTBN1, SPTBN4, SPTLC1, SPTLC2, SPTLC3, SPTSSA, SPTSSB, SPX,
SPZ1, SQLE, SQLE-DT, SQSTM1, SRA1, SRC, SRCAP, SRCAP-AS1, SRCIN1, SRD5A1, SRD5A3, SRD5A3-AS1, SREBF1, SREBF2, SREK1, SREK1IP1, SRF, SRGAP1, SRGAP2, SRGAP2B, SRGAP3, SRI, SRI-AS1, SRM, SRP14,
SRP14-DT, SRP14P3, SRP14P5, SRP19, SRP54, SRP68, SRP68P1, SRP72, SRP72P2, SRPK1, SRPK2, SRPRA, SRPRB, SRPX, SRPX2, SRR, SRRM1, SRRM1P1, SRRM2, SRRM2-AS1, SRRM3, SRRM5, SRRT, SRSF1, SRSF10,
SRSF11, SRSF2, SRSF3, SRSF4, SRSF5, SRSF6, SRSF7, SRSF9, SRXN1, SS18, SS18L1, SS18L2, SSB, SSBL3P, SSBL5P, SSBP1, SSBP2, SSBP3, SSBP4, SSC4D, SSC5D, SSH1, SSH2, SSH3, SSNA1,
SSPN, SSPN-AS1, SSR1, SSR1P2, SSR2, SSR3, SSR4P1, SSRP1, SSUH2, ST13, ST18, ST20, ST20-MTHFS, ST3GAL1, ST3GAL2, ST3GAL3, ST3GAL4, ST3GAL5, ST3GAL6, ST6GAL1, ST6GALNAC2P1, ST6GALNAC5, ST6GALNAC6, ST7-AS1, ST7-AS2,
ST7-OT4, ST7L, ST8SIA1, ST8SIA5, ST8SIA5-DT, ST8SIA6, STAB2, STAC, STAG1, STAG1-DT, STAG2, STAG3, STAG3L3, STAG3L4, STAG3L5P, STAM, STAM-DT, STAM2, STAMBP, STAMBPL1, STAP1, STAP2, STAR, STARD13, STARD13-AS,
STARD3, STARD3NL, STARD4, STARD4-AS1, STARD5, STARD6, STARD7, STARD9, STAT1, STAT2, STAT3, STAT4, STAT4-AS1, STAT5A, STAT5B, STAT6, STAU1, STAU2, STAU2-AS1, STBD1P1, STC1, STC2, STEAP1B-AS1, STEAP2, STEAP4,
STIL, STIM1, STIM1-AS1, STIM2, STIM2-AS1, STIMATE, STIMATE-MUSTN1, STING1, STIP1, STK10, STK11, STK11IP, STK17A, STK17B, STK24, STK25, STK3, STK31, STK32A, STK32C, STK33, STK35, STK36, STK38, STK38L,
STK39, STK4, STK4-DT, STK40, STKLD1, STMN1, STMN3, STMND1, STMP1, STN1, STOML1, STOML2, STON2, STPG1, STPG4, STRADA, STRADB, STRAP, STRBP, STRIP1, STRIP2, STRIT1, STRN, STRN3, STRN4,
STT3A, STT3A-AS1, STT3B, STUB1, STUB1-DT, STX10, STX12, STX16, STX16-NPEPL1, STX17, STX18, STX18-AS1, STX19, STX1A, STX1B, STX2, STX3, STX4, STX5, STX5-DT, STX6, STXBP1, STXBP2, STXBP3, STXBP4,
STXBP5, STXBP5-AS1, STXBP5L, STXBP6, STYK1, STYX, STYXL2, SUB1, SUCLA2, SUCLA2-AS1, SUCLG1, SUCLG2, SUCLG2-DT, SUCO, SUFU, SUGCT, SUGCT-AS1, SUGP1, SUGP2, SUGT1, SUGT1-DT, SUGT1P1, SUGT1P3, SUGT1P4-STRA6LP-CCDC180, SULF1,
SULF2, SULT1A2, SULT1C4, SULT6B1, SUMF2, SUMO1, SUMO2, SUMO2P12, SUMO2P14, SUMO2P19, SUMO3, SUMO4, SUN1, SUN2, SUN3, SUOX, SUPT16H, SUPT16HP1, SUPT20H, SUPT3H, SUPT4H1, SUPT5H, SUPT6H, SUPT7L, SUPV3L1,
SURF4, SURF6, SUSD1, SUSD3, SUSD4, SUSD5, SUSD6, SUV39H1, SUV39H2, SUZ12, SVIL, SVIL-AS1, SVIP, SVOP, SVOPL, SWAP70, SWI5, SWSAP1, SWT1, SYBU, SYCE1, SYCE2, SYCE3, SYCP1, SYCP2,
SYDE1, SYDE2, SYF2, SYF2P2, SYK, SYMPK, SYN3, SYNC, SYNCRIP, SYNE1, SYNE2, SYNGAP1, SYNGR1, SYNGR2, SYNGR3, SYNGR4, SYNJ1, SYNJ2, SYNPO, SYNPO2, SYNRG, SYPL1, SYPL1P2, SYS1, SYS1-DBNDD2,
SYT14, SYT16, SYT5, SYT7, SYT9-AS1, SYTL1, SYTL2, SYTL3, SYTL4, SYVN1, SZRD1, SZT2, TAB1, TAB2, TAB3, TACC1, TACC2, TACC3, TACO1, TACR1-AS1, TACR2, TADA1, TADA2A, TADA3, TAF1,
TAF10, TAF11, TAF11L14, TAF12, TAF13, TAF15, TAF1B, TAF1C, TAF1D, TAF2, TAF4B, TAF5, TAF5L, TAF6L, TAF7, TAF8, TAF9, TAFA2, TAFAZZIN, TAGLN, TAGLN2, TAGLN3, TALDO1, TAMM41, TANAR,
TANC1, TANC2, TANGO2, TANGO6, TANK, TAOK1, TAOK2, TAOK3, TAP1, TAP2, TAPBP, TAPBPL, TAPT1, TAPT1-AS1, TARBP1, TARBP2, TARDBP, TARID, TARS1, TARS2, TARS3, TAS2R1, TAS2R12P, TAS2R18P, TAS2R31,
TAS2R38, TASOR, TASOR2, TASP1, TATDN1, TATDN1P1, TATDN2, TATDN3, TAX1BP1, TAX1BP1-AS1, TBC1D1, TBC1D10B, TBC1D12, TBC1D13, TBC1D14, TBC1D15, TBC1D16, TBC1D17, TBC1D19, TBC1D2, TBC1D20, TBC1D22A, TBC1D22A-AS1, TBC1D23, TBC1D24,
TBC1D26, TBC1D28, TBC1D2B, TBC1D30, TBC1D31, TBC1D32, TBC1D3P1-DHX40P1, TBC1D4, TBC1D5, TBC1D8, TBC1D8-AS1, TBC1D9, TBC1D9B, TBCA, TBCB, TBCC, TBCCD1, TBCD, TBCK, TBILA, TBK1, TBKBP1, TBL1X, TBL1XR1, TBL2,
TBL3, TBP, TBPL1, TBPL2, TBR1, TBX1, TBX19, TBX2, TBX3, TBX6, TBXAS1, TCAF1, TCAIM, TCAP, TCEA1, TCEA1P4, TCEA2, TCEAL1, TCEAL3, TCEAL9, TCEANC, TCEANC2, TCERG1, TCF12, TCF24,
TCF25, TCF3, TCF4, TCF7, TCF7L1, TCF7L2, TCFL5, TCHP, TCIRG1, TCN2, TCOF1, TCP1, TCP11, TCP11L1, TCP11L2, TCP1P3, TCTA, TCTN1, TDG, TDP1, TDP2, TDRD3, TDRD7, TDRD9, TDRKH,
TDRKH-AS1, TEAD1, TEAD1-AS1, TEAD3, TEAD4, TEC, TECPR1, TECPR2, TECR, TEDC1, TEDC2, TEDC2-AS1, TEDDM1, TEF, TEFM, TEK, TEKT3, TEKTIP1, TELO2, Telomerase-vert, TEN1, TEN1-CDK3, TENM2, TENM3, TENM4,
TENT2, TENT4A, TENT4B, TENT5C, TEP1, TERB1, TERC, TERF1, TERF2, TERT, TES, TESC, TESK1, TESMIN, TET2, TET3, TEX10, TEX14, TEX15, TEX2, TEX22, TEX26-AS1, TEX264, TEX30, TEX38,
TEX41, TEX48, TEX52, TEX53, TEX55, TEX9, TF, TFAM, TFAP2A, TFAP2C, TFAP4, TFB1M, TFB2M, TFB2MP1, TFCP2, TFDP1, TFDP2, TFDP3, TFEB, TFG, TFGP1, TFIP11, TFIP11-DT, TFPI, TFPI2,
TFPT, TFRC, TG, TGDS, TGFA, TGFB1I1, TGFB2, TGFB3, TGFBI, TGFBR3, TGFBRAP1, TGIF1, TGIF2, TGIF2-RAB5IF, TGILR, TGM2, TGM5, TGOLN2, TGS1, THADA, THAP1, THAP10, THAP12, THAP12P10, THAP12P3,
THAP2, THAP4, THAP5, THAP6, THAP7, THAP7-AS1, THAP8, THAP9, THAP9-AS1, THBS1, THBS3, THBS3-AS1, THBS4, THBS4-AS1, THEM6, THG1L, THNSL1, THOC1, THOC2, THOC3, THOC5, THOC6, THOC7, THOC7-AS1, THPO,
THRA, THRAP3P1, THSD1, THSD4, THSD7A, THUMPD1, THUMPD2, THUMPD3, THUMPD3-AS1, THYN1, TIA1, TIAL1, TIAM1, TIAM2, TICAM1, TICAM2, TICRR, TIE1, TIFA, TIGAR, TIGD1, TIGD2, TIGD5, TIGD6, TIGD7,
TIGIT, TIMM10B, TIMM13, TIMM17A, TIMM17B, TIMM21, TIMM22, TIMM23, TIMM23B, TIMM29, TIMM44, TIMM50, TIMM9, TIMMDC1, TIMP1, TIMP2, TINF2, TIPARP, TIPE1, TIPE2, TIPIN, TIPRL, TJP1, TJP2, TJP3,
TK1, TK2, TKFC, TKT, TLCD1, TLCD2, TLCD3A, TLCD3B, TLCD4, TLCD4-RWDD3, TLDC2, TLE1, TLE1-DT, TLE3, TLE4, TLE5, TLE7, TLK1, TLK2, TLK2P2, TLN1, TLN2, TLNRD1, TLR1, TLR10,
TLR4, TLX3, TM2D1, TM2D2, TM2D3, TM4SF1, TM4SF1-AS1, TM4SF18, TM4SF19, TM4SF19-AS1, TM4SF4, TM6SF1, TM9SF1, TM9SF2, TM9SF3, TMA16, TMA7, TMA7B, TMBIM1, TMBIM4, TMBIM6, TMBIM7P, TMC1, TMC3, TMC4,
TMC6, TMC7, TMC8, TMCC1, TMCC1-DT, TMCC2, TMCC3, TMCO1, TMCO2, TMCO4, TMCO6, TMED1, TMED10, TMED2, TMED4, TMED5, TMED6, TMED7, TMED7-TICAM2, TMED9, TMEM100, TMEM101, TMEM105, TMEM106A, TMEM106B,
TMEM106C, TMEM107, TMEM108, TMEM109-DT, TMEM11, TMEM11-DT, TMEM114, TMEM116, TMEM117, TMEM120A, TMEM120B, TMEM123, TMEM123-DT, TMEM126A, TMEM126B, TMEM131, TMEM131L, TMEM132A, TMEM135, TMEM138, TMEM139, TMEM140, TMEM143, TMEM144, TMEM147,
TMEM147-AS1, TMEM14B, TMEM14C, TMEM14EP, TMEM150A, TMEM154, TMEM156, TMEM158, TMEM161B, TMEM161B-DT, TMEM165, TMEM167A, TMEM167B, TMEM168, TMEM17, TMEM170B, TMEM171, TMEM175, TMEM176A, TMEM177, TMEM178A, TMEM179, TMEM179B, TMEM18, TMEM18-DT,
TMEM183A, TMEM183AP2, TMEM183BP, TMEM184B, TMEM184C, TMEM187, TMEM191A, TMEM192, TMEM198, TMEM198B, TMEM200A, TMEM204, TMEM208, TMEM209, TMEM212, TMEM214, TMEM217, TMEM218, TMEM219, TMEM220, TMEM223, TMEM225, TMEM225B, TMEM229B, TMEM230,
TMEM232, TMEM234, TMEM237, TMEM238L, TMEM242, TMEM243, TMEM245, TMEM248, TMEM25, TMEM250, TMEM253, TMEM254, TMEM255B, TMEM256, TMEM256P2, TMEM258, TMEM259, TMEM263, TMEM263-DT, TMEM265, TMEM266, TMEM267, TMEM268, TMEM272, TMEM30A-DT,
TMEM33, TMEM35B, TMEM38A, TMEM38B, TMEM38BP1, TMEM39A, TMEM39B, TMEM41A, TMEM41B, TMEM43, TMEM44, TMEM45A, TMEM50A, TMEM50B, TMEM51, TMEM51-AS1, TMEM52, TMEM54, TMEM59, TMEM60, TMEM62, TMEM63A, TMEM63B, TMEM63C, TMEM64,
TMEM65, TMEM67, TMEM68, TMEM69, TMEM70, TMEM71, TMEM74B, TMEM79, TMEM81, TMEM82, TMEM86A, TMEM87A, TMEM87B, TMEM8B, TMEM9, TMEM91, TMEM95, TMEM97, TMEM9B, TMF1, TMIGD3, TMLHE, TMOD3, TMOD4, TMPO,
TMPO-AS1, TMPPE, TMPRSS11CP, TMPRSS12, TMPRSS7, TMPRSS9, TMSB10, TMSB4X, TMSB4XP4, TMTC2, TMTC3, TMTC4, TMUB1, TMUB2, TMX1, TMX2, TMX2-CTNND1, TMX3, TMX4, TNC, TNFAIP1, TNFAIP3, TNFAIP6, TNFAIP8, TNFRSF10B,
TNFRSF10B-AS1, TNFRSF10C, TNFRSF11A, TNFRSF11B, TNFRSF19, TNFRSF1A, TNFRSF25, TNFRSF6B, TNFSF10, TNFSF13B, TNFSF14, TNFSF15, TNFSF8, TNIK, TNIP1, TNIP2, TNK1, TNK2, TNKS, TNKS2-DT, TNNC2, TNNI3K, TNNT2, TNPO1, TNPO2,
TNPO3, TNRC18, TNRC6A, TNRC6B, TNRC6C, TNS2, TNS2-AS1, TNS3, TOB1, TOB1-AS1, TOB2, TOE1, TOGARAM1, TOGARAM2, TOLLIP, TOLLIP-DT, TOM1, TOM1L1, TOM1L2, TOMM20, TOMM22, TOMM40, TOMM40L, TOMM5, TOMM6,
TOMM7, TOMM70, TONSL, TOP1, TOP1MT, TOP2A, TOP2B, TOP3A, TOP3B, TOP6BL, TOPBP1, TOPORS, TOR1A, TOR1B, TOR4A, TOX, TOX-DT, TOX2, TOX4, TP53BP1, TP53BP2, TP53I13, TP53I3, TP53INP1, TP53INP2,
TP53TG1, TP53TG5, TPBG, TPCN1, TPD52, TPD52L1, TPD52L2, TPGS1, TPGS2, TPH2, TPI1, TPI1P2, TPK1, TPM1, TPM2, TPM3, TPM4, TPMT, TPP2, TPPP, TPR, TPRA1, TPRG1, TPRG1-AS2, TPRKB,
TPRN, TPRXL, TPST1, TPST2P1, TPT1, TPTE2, TPTE2-AS1, TRA2A, TRA2B, TRABD-AS1, TRAC, TRADD, TRAF2, TRAF3, TRAF3IP2, TRAF3IP2-AS1, TRAF3IP3, TRAF4, TRAF5, TRAF6, TRAF7, TRAIP, TRAJ17, TRAJ18, TRAJ19,
TRAJ20, TRAJ28, TRAJ32, TRAJ33, TRAJ36, TRAJ38, TRAJ39, TRAJ4, TRAJ44, TRAJ47, TRAJ5, TRAJ53, TRAJ54, TRAJ59, TRAJ6, TRAJ60, TRAJ61, TRAJ9, TRAK1, TRAK2, TRAM1, TRAM2-AS1, TRANK1, TRAP1, TRAPPC1,
TRAPPC10, TRAPPC11, TRAPPC12, TRAPPC13, TRAPPC14, TRAPPC2, TRAPPC2L, TRAPPC3, TRAPPC4, TRAPPC5, TRAPPC6A, TRAPPC6B, TRAPPC8, TRAPPC9, TRAV1-1, TRAV1-2, TRAV22, TRAV27, TRAV29DV5, TRAV36DV7, TRAV38-2DV8, TRAV39, TRAV4, TRAV8-3, TRBV11-1,
TRBV11-2, TRBV11-3, TRBV12-4, TRBV13, TRBV20OR9-2, TRBV21OR9-2, TRBV22-1, TRBV23-1, TRBV23OR9-2, TRBV24OR9-2, TRBV27, TRBV29-1, TRBV4-2, TRBV7-3, TRBV7-6, TRCR1, TRD-AS1, TRDD3, TRDJ3, TRDMT1, TRDN, TRDV1, TREM1, TREML3P, TREML4,
TREX1, TRGC1, TRGJ1, TRGJP, TRGJP2, TRGV5P, TRGV7, TRHDE, TRHR, TRIAP1, TRIB1, TRIB2, TRIB3, TRIM10, TRIM13, TRIM14, TRIM16, TRIM16L, TRIM17, TRIM2, TRIM21, TRIM22, TRIM23, TRIM24, TRIM25,
TRIM26, TRIM27, TRIM28, TRIM3, TRIM33, TRIM35, TRIM36, TRIM37, TRIM39, TRIM4, TRIM41, TRIM43B, TRIM44, TRIM45, TRIM46, TRIM47, TRIM5, TRIM50, TRIM52, TRIM55, TRIM56, TRIM58, TRIM6, TRIM6-TRIM34, TRIM62,
TRIM64FP, TRIM65, TRIM66, TRIM68, TRIM7, TRIM74, TRIM8, TRIM9, TRIO, TRIOBP, TRIP10, TRIP11, TRIP12, TRIP13, TRIP4, TRIP6, TRIQK, TRIR, TRIT1, TRMT1, TRMT10A, TRMT10B, TRMT10C, TRMT11, TRMT112,
TRMT13, TRMT1L, TRMT2A, TRMT44, TRMT5, TRMT6, TRMT61A, TRMT61B, TRMU, TRNAU1AP, TRNT1, TROAP, TRPC1, TRPC2, TRPC3, TRPC4, TRPC4AP, TRPC6P1, TRPC6P5, TRPC7, TRPM4, TRPM6, TRPM7, TRPM8, TRPS1,
TRPT1, TRPV2, TRRAP, TRUB1, TRUB2, TSACC, TSC1, TSC2, TSC22D1, TSC22D1-AS1, TSC22D2, TSC22D3, TSEN15, TSEN2, TSEN34, TSEN54, TSFM, TSG101, TSGA10, TSGA13, TSHR, TSHZ1, TSHZ2, TSHZ3, TSKU,
TSKU-AS1, TSLIG1, TSLIG2, TSLIG3B, TSLIG3C, TSLP, TSN, TSNARE1, TSNAX, TSNAXIP1, TSPAN1, TSPAN10, TSPAN12, TSPAN14, TSPAN15, TSPAN17, TSPAN19, TSPAN3, TSPAN31, TSPAN32, TSPAN4, TSPAN5, TSPAN7, TSPAN9, TSPEAR-AS1,
TSPO, TSPOAP1, TSPOAP1-AS1, TSPY26P, TSPYL2, TSPYL6, TSR1, TSR3, TSSC2, TSSC4, TSSK3, TSSK4, TSSK5P, TSSK6, TSTD1, TSTD2, TSTD3, TTBK2, TTC1, TTC12, TTC13, TTC14, TTC14-DT, TTC17, TTC19,
TTC21A, TTC21B, TTC23, TTC23L, TTC23L-AS1, TTC27, TTC28, TTC28-AS1, TTC3, TTC31, TTC32, TTC33, TTC36, TTC36-AS1, TTC39A, TTC39B, TTC39C, TTC39C-AS1, TTC4, TTC41P, TTC5, TTC6, TTC7A, TTC7B, TTC7B-AS2,
TTC8, TTC9, TTC9C, TTF2, TTI1, TTI2, TTK, TTL, TTLL13, TTLL3, TTLL4, TTLL5, TTLL7, TTLL7-IT1, TTLL9, TTN, TTPAL, TTYH1, TTYH2, TTYH3, TUB, TUBA1A, TUBA1B, TUBA1C, TUBA3FP,
TUBA4A, TUBA4B, TUBAP13, TUBB, TUBB2A, TUBB3, TUBB4B, TUBB6, TUBB8P1, TUBB8P11, TUBBP9, TUBD1, TUBE1, TUBGCP2, TUBGCP3, TUBGCP4, TUBGCP5, TUBGCP6, TUFM, TUFMP1, TUFT1, TUG1, TULP3, TULP4, TUT1,
TUT4, TVP23B, TVP23C, TVP23C-CDRT4, TVP23CP1, TWF1, TWF2, TWF2-DT, TWIST1, TWNK, TWSG1-DT, TXLNA, TXLNG, TXN, TXN2, TXNDC11, TXNDC12, TXNDC15, TXNDC16, TXNDC17, TXNDC5, TXNDC9, TXNIP, TXNL1, TXNL4A,
TXNL4B, TXNRD1, TXNRD1-AS1, TXNRD2, TYK2, TYMS, TYRO3, TYRP1, TYSND1, TYW1, TYW1B, TYW2, TYW3, TYW5, TZMP1, U2AF1L4, U2AF2, U2SURP, U2SURP-AS1, U3, U47924.1, U47924.2, U62317.2, U73169.1, U8,
UACA, UAP1, UAP1L1, UBA1, UBA2, UBA5, UBA52, UBA6, UBA6-DT, UBAC1, UBAC2, UBAC2-AS1, UBALD1, UBALD2, UBAP1, UBAP2, UBAP2L, UBASH3B, UBB, UBC, UBE2A, UBE2B, UBE2C, UBE2D1, UBE2D2,
UBE2D3, UBE2E1, UBE2E2, UBE2E2-DT, UBE2E3, UBE2F, UBE2FP3, UBE2G1, UBE2G2, UBE2H, UBE2I, UBE2J2, UBE2K, UBE2L3, UBE2L6, UBE2M, UBE2N, UBE2Q1, UBE2Q2, UBE2Q2P1, UBE2Q2P13, UBE2Q2P2, UBE2QL1, UBE2R2, UBE2R2-AS1,
UBE2S, UBE2T, UBE2U, UBE2V1, UBE2V1P4, UBE2V2, UBE2W, UBE2WP1, UBE2Z, UBE3A, UBE3B, UBE3C, UBE3D, UBE4A, UBE4B, UBFD1, UBIAD1, UBL4A, UBL5, UBL5P1, UBL7, UBLCP1, UBN1, UBN2, UBOX5,
UBP1, UBQLN1, UBQLN1-AS1, UBQLN4, UBR1, UBR2, UBR3, UBR4, UBR5, UBR7, UBTD1, UBTD2, UBTF, UBXN1, UBXN2A, UBXN2B, UBXN4, UBXN6, UBXN7, UBXN7-AS1, UBXN8, UCHL1, UCHL3, UCHL5, UCK1,
UCK2, UCKL1, UCN2, UCP2, UEVLD, UFD1, UFD1-AS1, UFL1, UFM1, UFSP1, UFSP2, UGCG, UGDH, UGDH-AS1, UGGT1, UGGT2, UGP2, UGT1A1, UGT1A10, UGT1A11P, UGT2A3, UGT2B11-AS1, UGT3A2, UHMK1, UHRF1,
UHRF2, UIMC1, ULK1, ULK2, ULK3, ULK4, UMAD1, UMPS, UNC119, UNC119B, UNC13A, UNC13B, UNC13D, UNC45A, UNC50, UNC79, UNC80, UNC93B1, UNG, UNK, UNKL, UNKL-AS1, UPF1, UPF2, UPF3A,
UPF3B, UPK1A, UPK1B, UPK3B, UPP1, UPP2, UPRT, UQCC1, UQCC3, UQCC6, UQCR10, UQCR11, UQCRB-AS1, UQCRBP2, UQCRBP3, UQCRC1, UQCRC2, UQCRC2P1, UQCRFS1-DT, UQCRH, UQCRHP4, UQCRQ, URAHP, URB1, URB2,
URGCP, URGCP-MRPS24, URI1, UROD, UROS, USB1, USE1, USF1, USF2, USF3, USP1, USP10, USP11, USP12, USP13, USP14, USP15, USP16, USP17L17, USP17L18, USP19, USP20, USP21, USP21P2, USP22,
USP24, USP25, USP27X-DT, USP28, USP3, USP3-AS1, USP30, USP31, USP32, USP32P1, USP33, USP34, USP34-DT, USP35, USP36, USP37, USP38, USP39, USP4, USP40, USP41P, USP42, USP43, USP44, USP45,
USP46, USP47, USP48, USP49, USP5, USP50, USP53, USP54, USP6NL, USP6NL-AS1, USP7, USP7-AS1, USP7P1, USP8, USP9X, USPL1, UST, UTP11, UTP15, UTP18, UTP20, UTP23, UTP25, UTP3, UTP4,
UTP6, UTRN, UTS2B, UVRAG, UVSSA, UXT, VAC14, VAMP1, VAMP2, VAMP3, VAMP4, VAMP8, VANGL1, VAPA, VAPB, VARS1, VARS2, VASH2, VASP, VAT1, Vault, VAV2, VAV3, VCAN, VCAN-AS1,
VCF1, VCF2, VCL, VCP, VCPIP1, VCPKMT, VDAC1, VDAC2, VDAC3, VEGFA, VEGFB, VENTX, VENTXP1, VEPH1, VEZF1, VEZT, VGLL3, VGLL4, VILL, VIM, VIM-AS1, VINAC1P, VIP, VIPAS39, VIRMA,
VIRMA-DT, VIT, VKORC1, VKORC1L1, VLDLR, VLDLR-AS1, VMA12, VMA22, VMAC, VMP1, VN1R106P, VN1R110P, VN1R28P, VN1R40P, VN1R5, VN1R71P, VN1R83P, VNN1, VNN3P, VOPP1, VPS13A, VPS13A-AS1, VPS13B, VPS13B-DT, VPS13C,
VPS13D, VPS16, VPS25, VPS26A, VPS26B, VPS26BP1, VPS26C, VPS28, VPS29, VPS33A, VPS33B-DT, VPS35, VPS35L, VPS36, VPS37A, VPS37B, VPS37C, VPS37D, VPS39, VPS41, VPS45, VPS4A, VPS4B, VPS50, VPS51,
VPS51P11, VPS52, VPS53, VPS54, VPS72, VPS8, VPS9D1, VRK1, VRK2, VRK3, VRTN, VSIG1, VSIG10, VSIR, VSTM2A-OT1, VSTM5, VTA1, VTI1A, VTI1B, VTRNA1-1, VTRNA1-2, VTRNA1-3, VWA1, VWA3A, VWA3B,
VWA5B1, VWA5B2, VWA7, VWA8, VWA8-AS1, VWC2L, VXN, WAC, WAPL, WAPL-DT, WARS1, WARS2, WASF1, WASF2, WASF3, WASH2P, WASH3P, WASHC2A, WASHC2C, WASHC2FP, WASHC3, WASHC4, WASHC5, WASL, WASL-DT,
WBP1, WBP2, WBP2NL, WBP4, WDCP, WDFY1, WDFY2, WDFY3, WDFY3-AS1, WDFY3-AS2, WDHD1, WDPCP, WDR1, WDR11, WDR11-DT, WDR12, WDR13, WDR18, WDR19, WDR20, WDR24, WDR25, WDR26, WDR27, WDR3,
WDR33, WDR35, WDR35-DT, WDR36, WDR37, WDR4, WDR41, WDR43, WDR44, WDR45B, WDR46, WDR47, WDR48, WDR49, WDR5, WDR53, WDR54, WDR55, WDR59, WDR5B, WDR5B-DT, WDR6, WDR62, WDR64, WDR7,
WDR7-OT1, WDR70, WDR70P1, WDR73, WDR74, WDR75, WDR76, WDR77, WDR81, WDR82, WDR83, WDR83OS, WDR87, WDR89, WDR90, WDR93, WDSUB1, WEE1, WEE2-AS1, WFDC21P, WFDC3, WFIKKN1, WHAMM, WHAMMP4, WHR1,
WIPF1, WIPF2, WIPI1, WIPI2, WIZ, WLS, WNK1, WNK2, WNK4, WNT16, WNT2B, WNT5A, WNT5A-AS1, WRAP53, WRNIP1, WSB1, WSB2, WSCD1, WTAP, WWC1, WWC2, WWC2-AS1, WWOX, WWP1, WWP1-AS1,
WWP2, WWTR1, WWTR1-AS1, XBP1, XDH, XIAP, XIRP2, XKR6, XKR8, XKR9, XNDC1N, XPC, XPNPEP1, XPNPEP3, XPO1, XPO4, XPO5, XPO6, XPO7, XPOT, XPOTP1, XPR1, XRCC1, XRCC2, XRCC3,
XRCC4, XRCC5, XRCC6, XRN1, XRN2, XRRA1, XTBD1, XXYLT1, XYLB, XYLT1, XYLT2, YAE1, YAE1-DT, YAF2, YAP1, YAP1-DT, YARS1, YARS2, YBX1, YBX3, YEATS2, YEATS4, YES1, YIF1A, YIF1B,
YIPF1, YIPF2, YIPF3, YIPF4, YIPF5, YIPF6, YIPF7, YJU2, YJU2B, YKT6, YLPM1, YME1L1, YOD1, YPEL1, YPEL3, YPEL3-DT, YPEL5, YRDC, YTHDC1, YTHDC2, YTHDF2, YTHDF3, YWHAB, YWHAE, YWHAG,
YWHAH, YWHAH-AS1, YWHAQ, YWHAQP5, YWHAQP7, YWHAZ, YY1, YY1AP1, Y_RNA, Z82244.2, Z92544.2, Z93241.1, Z93930.2, Z95114.4, Z98749.1, Z98752.4, Z98884.2, Z99289.3, Z99572.1, Z99774.1, Z99943.1, ZACN, ZAP70, ZAR1L, ZBBX,
ZBED11, ZBED2, ZBED3, ZBED3-AS1, ZBED5, ZBED5-AS1, ZBED6, ZBED8, ZBED8L, ZBTB1, ZBTB10, ZBTB11, ZBTB12, ZBTB14, ZBTB17, ZBTB18, ZBTB2, ZBTB20, ZBTB20-AS4, ZBTB21, ZBTB22, ZBTB25, ZBTB26, ZBTB3, ZBTB34,
ZBTB35, ZBTB37, ZBTB38, ZBTB39, ZBTB4, ZBTB40, ZBTB41, ZBTB43, ZBTB44, ZBTB44-DT, ZBTB45, ZBTB46, ZBTB47, ZBTB49, ZBTB5, ZBTB6, ZBTB7A, ZC2HC1C, ZC3H10, ZC3H11A, ZC3H11D, ZC3H12A, ZC3H12C, ZC3H12D, ZC3H13,
ZC3H14, ZC3H15, ZC3H3, ZC3H4, ZC3H6, ZC3H7A, ZC3H7B, ZC3H8, ZC3HAV1, ZC3HC1, ZC4H2, ZCCHC14, ZCCHC17, ZCCHC2, ZCCHC24, ZCCHC4, ZCCHC7, ZCCHC8, ZCCHC9, ZCRB1, ZCWPW1, ZDBF2, ZDHHC11, ZDHHC11B, ZDHHC12,
ZDHHC13, ZDHHC14, ZDHHC16, ZDHHC17, ZDHHC18, ZDHHC2, ZDHHC20, ZDHHC20P2, ZDHHC21, ZDHHC23, ZDHHC3, ZDHHC4, ZDHHC4P1, ZDHHC5, ZDHHC6, ZDHHC7, ZDHHC8, ZDHHC9, ZEB1, ZEB1-AS1, ZEB2, ZEB2-AS1, ZER1, ZFAND1, ZFAND2A,
ZFAND2A-DT, ZFAND2B, ZFAND3, ZFAND3-DT, ZFAND4, ZFAND5, ZFAND6, ZFAS1, ZFAT, ZFAT-AS1, ZFC3H1, ZFHX3-AS1, ZFHX4, ZFHX4-AS1, ZFP1, ZFP2, ZFP36L1, ZFP36L2, ZFP41, ZFP62, ZFP64, ZFP69B, ZFP91, ZFP91P1, ZFPL1,
ZFPM2, ZFR, ZFR2, ZFTA, ZFX, ZFX-AS1, ZFYVE1, ZFYVE16, ZFYVE19, ZFYVE21, ZFYVE26, ZFYVE27, ZFYVE9, ZGLP1, ZGPAT, ZGRF1, ZHX1, ZHX1-C8orf76, ZHX3, ZIC2, ZIK1, ZKSCAN1, ZKSCAN2, ZKSCAN2-DT, ZKSCAN3,
ZKSCAN4, ZKSCAN5, ZKSCAN7, ZKSCAN7P1, ZKSCAN8, ZMAT3, ZMAT5, ZMIZ1, ZMIZ1-AS1, ZMIZ2, ZMPSTE24, ZMYM2, ZMYM3, ZMYM4, ZMYM4-AS1, ZMYM5, ZMYM6, ZMYND10, ZMYND11, ZMYND12, ZMYND19, ZMYND8, ZNF10, ZNF100, ZNF101,
ZNF101P2, ZNF106, ZNF107, ZNF112, ZNF114, ZNF12, ZNF133, ZNF138, ZNF140, ZNF142, ZNF143, ZNF143-AS1, ZNF146, ZNF148, ZNF155, ZNF16, ZNF165, ZNF169, ZNF18, ZNF180, ZNF181, ZNF184, ZNF189, ZNF19, ZNF195,
ZNF2, ZNF20, ZNF200, ZNF202, ZNF205, ZNF207, ZNF212, ZNF213, ZNF213-AS1, ZNF217, ZNF219, ZNF221, ZNF223, ZNF224, ZNF225, ZNF225-AS1, ZNF226, ZNF227, ZNF229, ZNF23, ZNF230, ZNF232-AS1, ZNF234, ZNF235, ZNF236,
ZNF236-DT, ZNF24, ZNF248, ZNF25-DT, ZNF250, ZNF251, ZNF252P, ZNF252P-AS1, ZNF254, ZNF260, ZNF263, ZNF267, ZNF268, ZNF271P, ZNF274, ZNF276, ZNF277, ZNF277-AS1, ZNF280B, ZNF280D, ZNF282, ZNF292, ZNF295-AS1, ZNF3, ZNF30,
ZNF300, ZNF302, ZNF316, ZNF317, ZNF317P1, ZNF318, ZNF319, ZNF322, ZNF324, ZNF326, ZNF331, ZNF333, ZNF334, ZNF335, ZNF337-AS1, ZNF33A, ZNF33B, ZNF33CP, ZNF34, ZNF341, ZNF341-AS1, ZNF343, ZNF346, ZNF35, ZNF350,
ZNF354B, ZNF365, ZNF366, ZNF367, ZNF37A, ZNF37BP, ZNF384, ZNF385A, ZNF385B, ZNF385D, ZNF385D-AS2, ZNF394, ZNF396, ZNF397, ZNF398, ZNF407, ZNF407-AS1, ZNF408, ZNF410, ZNF414, ZNF419, ZNF420, ZNF425, ZNF430, ZNF431,
ZNF432, ZNF433-AS1, ZNF436, ZNF436-AS1, ZNF438, ZNF444, ZNF445, ZNF446, ZNF45, ZNF451, ZNF460, ZNF460-AS1, ZNF461, ZNF462, ZNF473, ZNF474, ZNF475, ZNF48, ZNF487, ZNF490, ZNF491, ZNF493, ZNF496, ZNF497, ZNF500,
ZNF501, ZNF503, ZNF503-AS2, ZNF507, ZNF511, ZNF511-PRAP1, ZNF512, ZNF512B, ZNF513, ZNF514, ZNF516, ZNF516-AS1, ZNF516-DT, ZNF518A, ZNF521, ZNF524, ZNF529, ZNF529-AS1, ZNF532, ZNF536, ZNF543, ZNF546, ZNF550, ZNF555, ZNF557,
ZNF561, ZNF561-AS1, ZNF562, ZNF564, ZNF565, ZNF566-AS1, ZNF567, ZNF568, ZNF56P, ZNF57, ZNF573, ZNF574, ZNF575, ZNF576, ZNF579, ZNF580, ZNF581, ZNF584, ZNF592, ZNF594, ZNF594-DT, ZNF597, ZNF598, ZNF608, ZNF609,
ZNF610, ZNF614, ZNF615, ZNF616, ZNF618, ZNF619, ZNF620, ZNF621, ZNF622, ZNF623, ZNF627, ZNF628, ZNF629, ZNF638, ZNF639, ZNF641, ZNF644, ZNF646, ZNF652, ZNF652-AS1, ZNF653, ZNF654, ZNF655, ZNF664, ZNF668,
ZNF669, ZNF670, ZNF670-ZNF695, ZNF671, ZNF672, ZNF674, ZNF675, ZNF680, ZNF684, ZNF687, ZNF687-AS1, ZNF688, ZNF689, ZNF691, ZNF691-DT, ZNF692, ZNF692-DT, ZNF696, ZNF697, ZNF7, ZNF70, ZNF704, ZNF705A, ZNF706, ZNF708,
ZNF713, ZNF714, ZNF717, ZNF721, ZNF722, ZNF736, ZNF74, ZNF740, ZNF746, ZNF747, ZNF747-DT, ZNF749, ZNF750, ZNF75A, ZNF76, ZNF764, ZNF765, ZNF767P, ZNF768, ZNF77, ZNF770, ZNF771, ZNF773, ZNF775, ZNF778-DT,
ZNF780A, ZNF780B, ZNF782, ZNF783, ZNF784, ZNF785, ZNF786, ZNF787, ZNF789, ZNF790, ZNF8-DT, ZNF800, ZNF805, ZNF81, ZNF814, ZNF821, ZNF827, ZNF829, ZNF830, ZNF837, ZNF839, ZNF84, ZNF84-DT, ZNF843, ZNF850-DT,
ZNF852, ZNF860, ZNF865, ZNF875, ZNF878, ZNF892, ZNF92, ZNFX1, ZNG1A, ZNHIT1, ZNHIT2, ZNHIT3, ZNHIT6, ZNNT1, ZNRF1, ZNRF2, ZP1, ZP3, ZP3P1, ZPBP, ZPR1, ZRANB1, ZRANB2, ZRANB2-DT, ZRANB3,
ZRSR2P1, ZSCAN12, ZSCAN16, ZSCAN16-AS1, ZSCAN2, ZSCAN21, ZSCAN23, ZSCAN25, ZSCAN26, ZSCAN29, ZSCAN30, ZSCAN31, ZSCAN32, ZSCAN5A, ZSCAN5A-AS1, ZSCAN9, ZSWIM1, ZSWIM2, ZSWIM3, ZSWIM4, ZSWIM5P1, ZSWIM6, ZSWIM7, ZSWIM8, ZSWIM9,
ZUP1, ZW10, ZWILCH, ZWINT, ZXDB, ZXDC, ZYG11B, ZYX, ZZEF1, ZZZ3
